Set: BL8472 (MADD)
Species: Homo sapiens
Database: Harmonizome dataset NURSA Protein Complexes
Set type: protein complex
Association: protein-protein complex associations by identification of protein in complex recovered using IP-MS
Measurement: protein complex by immuno-precipitation followed by mass spectrometry

Genes (177):
ABCF1, ACTG1, ACTG2, ACTR3B, AFG2A, AKAP13, AKAP8, AKAP8L, ALYREF, ANKRD35, ANXA2, BDP1, BTBD10, C4B, CAPN1, CBX8, CCAR2, CCHCR1, CCT2, CEP170, CEP44, CNOT11, CPSF2, CSF1R, CSTF2,
DCD, DDB1, DDX17, DDX20, DDX21, DDX39A, DDX3Y, DDX5, DHX15, DIDO1, DNAJA1, DSP, DYNC1H1, EEF1A1, EEF1A2, EFTUD2, ELAVL1, ETV6, FHL3, FIP1L1, FLNA, FUBP1, GALNT10, GATAD2B, GCN1,
GEMIN4, GTF3C1, GTF3C2, GTF3C3, GTF3C4, GTF3C5, HDAC1, HECTD3, HNRNPA2B1, HNRNPH1, HNRNPM, HNRNPR, HNRNPU, HSP90AA1, HSP90AB1, HSPA1B, HSPA1L, HSPA2, HSPA5, HSPA6, HSPA8, HSPA9, HSPB1, KCTD20, KDM1A,
KIF2A, KIF2C, KIF5C, KIFC1, KPNB1, LAS1L, LDHA, LIG3, LMNA, MADD, MAP7, MATR3, MDC1, ME1, MKI67, MLX, MLXIP, MRE11, MSH2, MSH6, MTA2, MTREX, NCOR1, NDE1, NLK,
NMNAT1, NPM1, NSUN2, NUMA1, OBSCN, OSBPL10, OSBPL11, OSBPL9, PARP1, PCBP1, PFKP, POLDIP3, PPP2R1A, PRPF19, PRPF6, PRPF8, PSMD13, PUF60, RAB1A, RAB7A, RAD50, RBBP7, RBM15, RBM26, RBM39,
RFC1, RFC2, RFC3, RFC4, RIF1, RPLP0, RPS3, RPS4Y1, RUVBL1, RUVBL2, SART1, SF3A1, SIAE, SMARCA5, SMC2, SMC3, SNRNP200, SNRNP40, SNRPA, SNRPN, SP1, SYMPK, TARDBP, TBL1XR1, TCOF1,
TOP1, TOP2A, TOP2B, TPI1, TPR, TPX2, TRAFD1, TRIM28, TRIP13, TSN, TUBA1C, TUBA3E, TUBB, TUBB2A, TUBB4B, TUBB6, TUBB7P, U2AF1, UBAP2L, USP39, WRNIP1, YWHAB, YWHAE, YWHAG, YWHAQ,
YWHAZ, ZNF682
